insulin-like growth factor receptor binding
Caenorhabditis elegans, Gene Ontology annotations

Binding to an insulin-like growth factor receptor.

Identifier: GO:0005159
Synonyms: IGF receptor binding
Parent terms: is a signaling receptor binding
Aspect: molecular function
Evidence codes: IPI physical interaction

Genes annotated directly (2):
- lin-2 (Protein lin-2): enables, IPI with daf-2 PMID:22672310
- shc-1 (SHC-transforming protein homolog 1): enables, IPI with daf-2 PMID:18832074
